# regulation of extracellular matrix disassembly

Organism: Danio rerio
Source: Gene Ontology annotations
Aspect: biological process
Evidence codes: IEA electronic annotation

Any process that modulates the rate, frequency or extent of extracellular matrix disassembly. Extracellular matrix disassembly is a process that results in the breakdown of the extracellular matrix.

Genes annotated directly (3):
- ddr2a (discoidin domain receptor tyrosine kinase 2a): involved in, IEA
- ddr2b (discoidin domain receptor tyrosine kinase 2b): involved in, IEA
- ddr2l (discoidin domain receptor family, member 2, like): involved in, IEA

Identifier: GO:0010715
Synonyms: regulation of extracellular matrix breakdown; regulation of extracellular matrix degradation
Parent terms: is a regulation of extracellular matrix organization
Regulates: regulates extracellular matrix disassembly
